Organism: Escherichia coli K-12
Source: Gene Ontology annotations
Aspect: cellular component
Further genes annotated only to more specific terms: 315
Evidence codes: IDA direct assay; IPI physical interaction; NAS non-traceable author statement

Genes annotated directly (12):
- abgA (p-aminobenzoyl-glutamate hydrolase subunit A): part of, IPI PMID:20190044
- abgB (p-aminobenzoyl-glutamate hydrolase subunit B): part of, IPI PMID:20190044
- fabI (enoyl-): part of, IDA PMID:10493822
- gatY (tagatose-1,6-bisphosphate aldolase 2): part of, NAS PMID:11976750
- gatZ (putative tagatose-1,6-bisphosphate aldolase 2 chaperone): part of, NAS PMID:11976750
- kbaY (tagatose-1,6-bisphosphate aldolase 1): part of, NAS PMID:11976750
- kbaZ (putative tagatose-1,6-bisphosphate aldolase 1 chaperone): part of, NAS PMID:11976750
- nadR (DNA-binding transcriptional repressor/NMN adenylyltransferase NadR): part of, IDA PMID:10464228
- paaF (putative 2,3-dehydroadipyl-CoA hydratase): part of, IPI PMID:22961985
- paaG (putative ring 1,2-epoxyphenylacetyl-CoA isomerase (oxepin-CoA forming)): part of, IPI PMID:22961985
- ttdA (L(+)-tartrate dehydratase subunit alpha): part of, NAS PMID:8371115
- ttdB (L(+)-tartrate dehydratase subunit beta): part of, NAS PMID:8371115

GO term: catalytic complex
A protein complex which is capable of catalytic activity.
Identifier: GO:1902494
Synonyms: enzyme complex
Parent terms: is a protein-containing complex
Child terms with annotated genes: phosphopyruvate hydratase complex (1); proteasome core complex (1); anthranilate synthase complex (2); carbamoyl-phosphate synthase complex (2); 3-isopropylmalate dehydratase complex (2); acetyl-CoA carboxylase complex (4); exodeoxyribonuclease VII complex (2); phenylalanine-tRNA ligase complex (2); DNA topoisomerase type II (double strand cut, ATP-hydrolyzing) complex (4); sulfite reductase complex (NADPH) (2); exodeoxyribonuclease V complex (3); beta-galactosidase complex (2); nitrite reductase complex [NAD(P)H] (2); glycine-tRNA ligase complex (2); ATP-independent citrate lyase complex (3); ethanolamine ammonia-lyase complex (2); aminodeoxychorismate synthase complex (2); enterobactin synthetase complex (2); endopeptidase Clp complex (3); anaerobic ribonucleoside-triphosphate reductase complex (2); invertasome (2); ribonuclease H2 complex (1); DNA helicase complex (8); [Ni-Fe] hydrogenase complex (13); tricarboxylic acid cycle heteromeric enzyme complex (7); proton-transporting ATP synthase complex (9); fumarate reductase complex (4); cytochrome complex (10); phosphopantothenoylcysteine decarboxylase complex (1); ubiquinone biosynthesis complex (7); 2-iminoacetate synthase complex (2); glucosidase complex (1); carbon phosphorus lyase complex (6); ATPase complex (4); endonuclease complex (18); exoribonuclease complex (4); GTPase complex (2); peptidase complex (7); oxidoreductase complex (110); transferase complex (93); DNA repair complex (8)
